microRNA: mmu-miR-6963-3p
Species: Mus musculus
Database: DIANA-TarBase v9

Targets supported by HITS-CLIP (3):
- Pcyt1b (phosphate cytidylyltransferase 1, choline, beta isoform)
- Reep3 (receptor accessory protein 3)
- Kank2 (KN motif and ankyrin repeat domains 2)
